Disease: X-linked spermatogenic failure 5
Species: Rattus norvegicus
Database: Alliance of Genome Resources disease annotations
Description: A spermatogenic failure characterized by asthenoteratozoospermia with multiple morphologic abnormalities of the sperm flagella that has material basis in hemizygous mutation in the SSX1 gene on chromosome Xp11.23.
Identifier: DOID:0070596
Synonyms: SPGFX5; SSX1-related condition
Parent terms: is a X-linked monogenic disease; is a spermatogenic failure
Evidence codes: IEA electronic annotation

Associated genes (2):
- Ssx1 (SSX family member 1): implicated via orthology, IEA based on SSX1 (Hsa)
- Ssx2 (SSX family member 2): implicated via orthology, IEA based on SSX1 (Hsa)
